Zfp597
Mus musculus, miEAA, NPInter mature

microRNAs (17):
mmu-miR-106a-5p, mmu-miR-106b-3p, mmu-miR-141-3p, mmu-miR-149-5p, mmu-miR-16-1-3p, mmu-miR-17-3p, mmu-miR-200a-3p, mmu-miR-20a-3p, mmu-miR-20b-3p, mmu-miR-291b-3p, mmu-miR-378a-3p, mmu-miR-411-3p, mmu-miR-669n, mmu-miR-674-3p, mmu-miR-7a-1-3p, mmu-miR-802-5p, mmu-miR-93-3p
